impaired synaptic plasticity
Mus musculus (genes given as human orthologs), Harmonizome dataset MPO Gene-Phenotype Associations

decrease or inability of a synapse to change its strength as a result of successive activations (Mammalian Phenotype Ontology, MP_0001900)

Link: http://www.informatics.jax.org/searches/Phat.cgi?id=MP:0001900
Set type: phenotype
Association: gene-phenotype associations from phenotyping studies of knockout mice
Measurement: association by various assays depending on phenotype

Genes (29):
ADCY1 ADD2 BDNF CLCN3 CLIP2 DPYSL4 EHMT1 GRIA1 GRIA2 GRIN2B GRN KIF17 KSR1 MAP6 NLGN3 NRGN NTRK2 PICK1 PIP5K1C PLAT RASGRF1 RIMS1 SHANK3 STX1A SYNGAP1
SYNGR1 TNC USP14 VLDLR
